# frontal suture morphogenesis (GO:0060364)

Organism: Mus musculus
Source: miEAA, GO Annotations indirect mature

microRNAs (10):
mmu-miR-687, mmu-miR-362-3p, mmu-miR-3963, mmu-miR-181a-5p, mmu-miR-329-3p, mmu-miR-684, mmu-miR-712-5p, mmu-miR-1264-3p, mmu-miR-615-5p, mmu-miR-466i-3p
